Organism: Canis lupus familiaris
Source: Gene Ontology annotations
Aspect: molecular function
Evidence codes: IEA electronic annotation

Genes annotated directly (3):
- PGPEP1: enables, IEA
- TRHDE (thyrotropin releasing hormone degrading enzyme): enables, IEA
- PGPEP1L: enables, IEA

GO term: pyroglutamyl-peptidase activity
Catalysis of the release of the N-terminal pyroglutamyl group from a peptide or protein.
Identifier: GO:0016920
Parent terms: is a cysteine-type peptidase activity; is a omega peptidase activity
